GO term: SUMO conjugating enzyme activity
Species: Danio rerio
Database: Gene Ontology annotations
Description: Isoenergetic transfer of SUMO from one protein to another via the reaction X-SUMO + Y = Y-SUMO + X, where both the X-SUMO and Y-SUMO linkages are thioester bonds between the C-terminal amino acid of SUMO and a sulfhydryl side group of a cysteine residue.
Identifier: GO:0061656
Parent terms: is a SUMO transferase activity; is a ubiquitin-like protein conjugating enzyme activity
Aspect: molecular function
Evidence codes: IBA biological aspect of ancestor

Genes annotated directly (2):
- ube2ia (ubiquitin-conjugating enzyme E2Ia): enables, IBA
- ube2ib (ubiquitin-conjugating enzyme E2Ib): enables, IBA
